Organism: Macaca mulatta
Source: Gene Ontology annotations
Aspect: biological process
Further genes annotated only to more specific terms: 611
Evidence codes: IBA biological aspect of ancestor; IEA electronic annotation

Genes annotated directly (2):
- ATG10 (autophagy related 10): involved in, IBA; IEA
- ATG7 (autophagy related 7): involved in, IBA

Genes annotated directly: involved in, IEA (20):
- A0A1D5QFY2
- CDC34 (cell division cycle 34, ubiqiutin conjugating enzyme)
- F6S052
- UBA2 (ubiquitin like modifier activating enzyme 2)
- UBA3 (ubiquitin like modifier activating enzyme 3)
- UBA6 (ubiquitin like modifier activating enzyme 6)
- UBA7 (ubiquitin like modifier activating enzyme 7)
- UBE2A (ubiquitin conjugating enzyme E2 A)
- UBE2B (ubiquitin conjugating enzyme E2 B)
- UBE2C (ubiquitin conjugating enzyme E2 C)
- UBE2G2 (ubiquitin conjugating enzyme E2 G2)
- UBE2I (ubiquitin conjugating enzyme E2 I)
- UBE2L3 (ubiquitin conjugating enzyme E2 L3)
- UBE2L5 (ubiquitin conjugating enzyme E2 L5)
- UBE2L6 (ubiquitin conjugating enzyme E2 L6)
- UBE2M (ubiquitin conjugating enzyme E2 M)
- UBE2R2 (ubiquitin conjugating enzyme E2 R2)
- UBE2S (ubiquitin conjugating enzyme E2 S)
- UBE2T (ubiquitin conjugating enzyme E2 T)
- UBE2U (ubiquitin conjugating enzyme E2 U)

GO term: protein modification by small protein conjugation
A protein modification process in which one or more groups of a small protein, such as ubiquitin or a ubiquitin-like protein, are covalently attached to a target protein.
Identifier: GO:0032446
Parent terms: is a protein modification by small protein conjugation or removal
Child terms with annotated genes: protein ubiquitination (591); protein sumoylation (29); ISG15-protein conjugation (6); protein urmylation (4); protein neddylation (7); protein ufmylation (6)
